Organism: Homo sapiens
Source: Enrichr library Rummagene signatures
Set type: gene sets mined from supplementary tables of open-access papers
Resource: https://rummagene.com/

Labelled up (102):
ADM, AMOTL2, APPL2, ATAT1, ATG16L2, BBIP1, BCL2L2, BRIX1, BTRC, CCDC171, CCNE2, CCNL1, CDKN2AIP, CITED2, CTNS, DKK1, EIF4A1, ENTPD1, EPN2, FBXO41, FBXW8, FIZ1, GADD45A, GADD45B, GIT2,
HDHD2, HNRNPA1, HNRNPA1L2, HNRNPA1L3, KATNAL2, KIFC3, KIRREL3, KLF10, MAP3K11, MATCAP1, MBP, MOCS3, MYRF, NAALAD2, NDRG4, NEB, NEMP2, NUAK2, OSBPL5, PAQR8, PAX6, PDGFRB, PITPNM3, PLK2, PPP1R15A,
PPP1R15B, PRCC, PRICKLE4, PRPF38B, PTCD1, PTPN18, PTPRH, RECQL5, RHOB, RND3, RNF145, RNF215, RNF32, RPL18A, RPL30, RPS15A, RPS6KL1, SCMH1, SEC14L2, SGK1, SLC35E4, SLC8B1, SLC9A8, SMPD3, SOX6,
SPATA2, SRSF2, STX17, TCHP, TECPR2, TIPARP, TMEM243, TRIM11, TRIM45, TRIM67, TSC22D2, TSSC4, TTLL3, TXLNA, TXNIP, USP45, WDR83OS, YOD1, ZBTB43, ZBTB6, ZCCHC8, ZFYVE21, ZNF408, ZNF668, ZNF830,
ZXDA, ZXDB

Gene set: PMC6049506-supp 065383.117 Supplemental Table S1 Differentially Expressed genes.xlsx-S1D common-Table S1D Common Up- Down-Regulated Genes
Study: PMC6049506
